Organism: Mus musculus
Source: miEAA, miRTarBase mature

microRNAs (1):
- mmu-miR-24-3p

microRNA set: Os9
